CPNE3
Homo sapiens, Harmonizome dataset Pathway Commons Protein-Protein Interactions

copine III. Calcium-dependent membrane-binding proteins may regulate molecular events at the interface of the cell membrane and cytoplasm. This gene encodes a protein which contains two type II C2 domains in the amino-terminus and an A domain-like sequence in the carboxy-terminus. The A domain mediates interactions between integrins and extracellular ligands. [provided by RefSeq, Aug 2008] (NCBI Entrez Gene Database, 8895)

Link: http://www.ncbi.nlm.nih.gov/gene/8895
Set type: interacting protein
Association: protein-protein associations from low-throughput or high-throughput protein-protein interaction data
Measurement: association by data aggregation

Genes (972):
ABCF1, ABCF3, ABR, ACAP2, ACIN1, ACOT11, ACTB, ACTL6A, ACTN4, ACTR1A, ACTR2, ADAM10, ADD3, ADNP, ADRM1, AFG2A, AFG2B, AGK, AHCYL1, AHNAK, AIDA, AKT1S1, AMOT, ANAPC1, ANKRD11,
ANLN, ANXA1, ANXA11, ANXA2, ANXA3, ANXA4, ANXA5, ANXA6, ANXA7, ANXA9, AP1B1, AP1G1, AP1M2, AP2A1, AP2B1, AP3B1, AP3D1, APBB1IP, API5, AQR, ARAP1, ARCN1, ARF1, ARF4, ARF5,
ARFGEF2, ARHGAP35, ARHGAP8, ARHGEF1, ARHGEF10L, ARHGEF2, ARID1A, ARL1, ARL2, ARL6IP1, ARL8A, ASAH1, ASPSCR1, ATG5, ATG7, ATM, ATP6V0C, ATP6V0D1, ATP6V1A, ATP6V1B2, ATP6V1C1, ATP6V1C2, ATP6V1D, ATP6V1E1, ATP6V1G1,
ATP6V1H, ATR, ATRX, AURKA, AURKB, BABAM1, BAZ1A, BAZ1B, BCAP29, BCAP31, BCAS2, BCCIP, BCL7C, BCLAF1, BET1, BIN1, BLM, BLOC1S5, BLOC1S6, BMS1, BRD8, BRIX1, BTAF1, BUB1, BUB1B,
BUB3, BZW1, BZW2, CA2, CAB39, CACYBP, CADPS2, CALR, CAND1, CANX, CAPG, CAPZA1, CASK, CCDC50, CCNB1, CCND1, CCNT1, CCT2, CCT3, CCT4, CCT5, CCT6A, CCT7, CCT8, CDC16,
CDC23, CDC27, CDC42, CDC42BPB, CDC5L, CDC73, CDIPT, CDK1, CDK12, CDK3, CDK4, CDK5, CDK9, CDKN2AIP, CENPV, CFL1, CHCHD3, CHD1L, CHD3, CHD4, CHD7, CHD8, CHEK1, CHERP, CHMP1A,
CHMP1B, CHMP2A, CHMP5, CHP1, CISD2, CKAP5, CLP1, CLTA, CLTC, CNN2, CNOT1, CNPY3, COG3, COG4, COMMD3, COPA, COPB1, COPB2, COPE, COPG1, COPG2, COPS3, COPS5, COPS6, COPZ1,
CPNE1, CPSF1, CPSF2, CPSF3, CPSF4, CPSF7, CROCC, CSE1L, CSK, CSNK1A1, CSNK2A2, CSTF3, CTNNA1, CTNNB1, CTNND1, CTTN, CUL1, DCTN1, DCTN2, DCTN3, DDX1, DDX17, DDX19A, DDX19B, DDX21,
DDX23, DDX39A, DDX39B, DDX3X, DDX41, DDX42, DDX46, DDX5, DEPDC7, DGKK, DGKQ, DHX15, DHX8, DHX9, DIAPH1, DIAPH3, DIDO1, DIMT1, DMAP1, DNAJA1, DNAJC13, DNM1L, DNM2, DNMBP, DOCK1,
DOCK2, DOCK5, DOCK6, DPF2, DRG1, DSP, DST, DUSP3, DYNC1H1, DYNC1I2, DYNC1LI2, EBNA1BP2, ECSIT, EEF1A1, EEFSEC, EFTUD2, EHD1, EHD4, EIF2B1, EIF2B2, EIF2B3, EIF2B4, EIF2B5, EIF2D, EIF2S1,
EIF2S2, EIF2S3, EIF3E, EIF3G, EIF3H, EIF3I, EIF3L, EIF4A1, EIF4A3, EIF4G2, EIF5B, ELAVL1, ELMO3, ENAH, EPB41L2, EPHA2, EPPK1, EPS8, EPS8L2, EPS8L3, ERGIC1, ERGIC3, ERLIN1, ERLIN2, ETF1,
ETV6, EXOC1, EXOC2, EXOC3, EXOC4, EXOC5, EXOC6, EXOC7, EXOC8, EXOSC10, EXOSC6, FANCI, FASN, FECH, FEN1, FERMT1, FGD4, FHOD1, FIP1L1, FLNB, FLOT1, FNBP1L, FRMPD3, FUBP1, FUS,
FYTTD1, G3BP2, GAA, GATAD2A, GATAD2B, GBF1, GCN1, GDI2, GEMIN4, GIGYF2, GLYR1, GNA11, GNA14, GNAI1, GNAI2, GNAI3, GNAS, GNB1, GOLIM4, GOLPH3, GOPC, GOSR1, GOSR2, GPRC5A, GRB2,
GRIPAP1, GSDME, GSK3B, GSPT1, GTF2I, GTF3C1, GTF3C2, GTF3C3, GTF3C4, GTPBP4, GULP1, HBS1L, HCFC1, HDAC1, HDAC2, HDAC8, HDLBP, HELLS, HERC2, HGS, HIP1R, HIRA, HLA-C, HLTF, HNRNPA0,
HNRNPA1, HNRNPA2B1, HNRNPA3, HNRNPAB, HNRNPC, HNRNPD, HNRNPF, HNRNPH1, HNRNPK, HNRNPM, HNRNPR, HNRNPU, HOOK1, HSP90AA1, HSP90AB1, HSP90B1, HSPA12A, HSPA1B, HSPA5, HSPA8, HSPB1, HSPD1, HTATSF1, HTT, IK,
ILF2, ILF3, ILK, ILKAP, INTS1, INTS12, INTS13, INTS3, IPCEF1, IPO5, IPO9, IQGAP1, IQGAP2, IQGAP3, IST1, JAK1, KDM1A, KHDRBS1, KIF11, KIF1A, KIF20B, KIF21A, KIF27, KIF2A, KIF2C,
KIF4A, KIF5B, KIFBP, KIFC1, KLC1, KLC2, KLC4, KMT2D, KPNA1, KPNA2, KPNA3, KPNB1, KTI12, LAMP1, LDLRAP1, LGMN, LGR5, LIMS1, LIN7C, LMNA, LMO7, LRCH4, LRP10, LRRC40, LRRC47,
LRWD1, LUC7L2, MAD1L1, MAD2L1, MAGED2, MAP2K2, MAP2K3, MAP2K4, MAP2K7, MAPK1, MAPK14, MAPK3, MAPK7, MAPK8, MAPK8IP3, MAPKAPK3, MAPRE1, MARK2, MATR3, MBD3, MCM2, MDN1, MED4, METTL13, MLH1,
MLKL, MME, MORF4L1, MORF4L2, MOSPD2, MRE11, MRPS14, MRPS21, MRPS26, MRPS31, MRPS34, MRPS35, MSH2, MSH6, MTA2, MTOR, MVP, MYH9, MYO15B, MYO7B, MYOF, NACC1, NAPG, NBN, NCAPD2,
NCAPG, NCAPH, NCOR1, NCOR2, NDC80, NELFB, NELFCD, NFIC, NIBAN2, NIPBL, NOLC1, NONO, NR2C2, NR2F2, NR2F6, NRAS, NRBP1, NSF, NSMCE3, NSUN5, NUCLEOLIN, NUDC, NUF2, NUP153, NUP155,
NUP37, NUP50, NUP98, OLA1, ORC2, ORC3, OSBP, OSBPL10, OXSR1, PABPC1, PABPN1, PAK1, PAK4, PARP4, PARVA, PARVB, PAXIP1, PBRM1, PCBP2, PCF11, PDCD4, PDCD6, PDCD6IP, PDLIM7, PDS5A,
PDS5B, PELP1, PFKM, PFKP, PGAM5, PHB1, PHB2, PHGDH, PICALM, PIK3C2B, PIK3R1, PIK3R4, PIN1, PITPNA, PITPNB, PKN2, PKP3, PLA2G4A, PLA2G4B, PLEC, PLEK2, PLEKHA2, PLEKHA5, PLEKHA7, PLEKHF2,
PLEKHG3, PLEKHH1, PLIN3, PLK1, PLRG1, PLS1, PNN, POGZ, POLD1, POLE, POLR1C, POLR2A, POLR2E, POT1, PPM1A, PPP1CA, PPP1CB, PPP1R7, PPP1R9B, PPP2CA, PPP2R1A, PPP2R1B, PPP4R3A, PPP5C, PRAF2,
PRKAB1, PRKAG1, PRKAR2A, PRKCD, PRKDC, PRPF19, PRPF40A, PRPF6, PRPF8, PSEN1, PSMC1, PSMC2, PSMC3, PSMC4, PSMC5, PSMC6, PSMD1, PSMD11, PSMD12, PSMD13, PSMD2, PSMD3, PTBP1, PTK2, PTP4A1,
PTPN1, PUF60, PUM2, PURA, PWP1, QARS, RAB10, RAB11B, RAB13, RAB14, RAB17, RAB18, RAB19, RAB1A, RAB21, RAB23, RAB2A, RAB33B, RAB35, RAB3GAP1, RAB43, RAB5A, RAB5B, RAB5C, RAB6A,
RAB7A, RAB8A, RAB9A, RABAC1, RABEP1, RABL3, RABL6, RAC1, RACGAP1, RACK1, RAD18, RAD21, RAD50, RAE1, RALA, RALB, RALY, RAN, RANBP1, RANBP17, RANBP2, RANBP9, RANGAP1, RAP1A, RAP1GDS1,
RAP2B, RAPGEF4, RASL11A, RBBP5, RBBP7, RBM10, RBM14, RBM15, RBM17, RBM39, RBM4, RBM45, RBMX, RBX1, RCOR1, RFC2, RFC3, RFC4, RFC5, RHEB, RHOA, RHOT1, RHOT2, RIF1, RIMS1,
RING1, RINT1, RIOK1, RIOX1, RMND1, RNF2, ROCK2, RPL12, RPL13, RPL19, RPL22, RPL23A, RPL3, RPL31, RPL36, RPL4, RPL7A, RPL8, RPLP0, RPS14, RPS18, RPS19, RPS25, RPS3, RPS6KA4,
RPS6KA5, RPS6KB2, RRAS2, RSF1, RSU1, RTCB, RTN3, RUVBL1, RUVBL2, SACM1L, SAR1A, SART1, SAXO6, SCAMP1, SCAMP2, SCAMP3, SCARB2, SCFD1, SCFD2, SCP2, SCYL2, SDF4, SEC16A, SEC22B, SEC23A,
SEC23B, SEC31A, SEC31B, SEC61A1, SEC61B, SEH1L, SEL1L, SEPTIN10, SEPTIN11, SEPTIN14, SEPTIN2, SEPTIN7, SEPTIN8, SEPTIN9, SETX, SF3A1, SF3A3, SF3B1, SF3B2, SF3B3, SF3B4, SFPQ, SFT2D3, SGK3, SHB,
SHOC2, SHROOM3, SIGMAR1, SKP1, SLC25A33, SLC30A9, SMAD2, SMAD4, SMARCA2, SMARCA5, SMARCAD1, SMARCB1, SMARCC1, SMARCC2, SMARCD1, SMARCE1, SMC1A, SMC2, SMC3, SMC4, SMCHD1, SMN2, SNAP23, SND1, SNF8,
SNPH, SNRNP200, SNRNP40, SNRNP70, SNRPB2, SNRPD3, SNUPN, SNW1, SNX1, SNX12, SNX13, SNX14, SNX2, SNX3, SNX4, SNX5, SPECC1L, SPTAN1, SPTBN1, SQSTM1, SRP19, SRP54, SRP68, SRP72, SRRM1,
SRRM2, SRSF1, SRSF11, SRSF2, SRSF3, SRSF5, SRSF6, SRSF7, STAG1, STAG2, STAM, STAMBPL1, STARD10, STARD5, STAT1, STAT3, STAU1, STEAP3, STOML2, STX12, STX16, STX17, STX18, STX3, STX4,
STX5, STXBP2, STXBP3, SUGT1, SUPV3L1, SVIL, SWAP70, SYK, SYMPK, SYNCRIP, SYNE2, SYNJ2BP, TAF12, TAF9, TAGLN2, TAOK1, TAP1, TAP2, TARDBP, TBC1D4, TBL1XR1, TCP1, TEC, TERF1, TERF2IP,
TEX10, TFRC, THOC1, THOC2, THRAP3, TIAL1, TINF2, TJP1, TJP2, TLN1, TLN2, TM9SF1, TMED10, TMPO, TNFAIP8, TOM1, TOX4, TP53BP2, TPM3, TPM4, TPX2, TRAP1, TRAPPC3, TRAPPC4, TRIM24,
TRIM28, TRIP12, TRIP13, TRRAP, TRUB1, TSG101, TTK, TUBA3E, TUBA4A, TUBB, TUBB1, TUBB3, TUBB4B, TUBG1, TUBGCP2, TUBGCP3, TUFM, TWF1, TXLNA, TXLNG, U2AF1, U2AF2, U2SURP, UBA5, UBC,
UBE2M, UBE2N, UBE2Q1, UBL4A, UCHL3, UCHL5, UHRF1, ULK3, UNC45A, UNC93B1, UPF1, UPF2, URGCP, USE1, USH1C, USP39, USP42, USP48, USP8, USP9X, VAC14, VAMP3, VAMP7, VAMP8, VAPA,
VAPB, VASP, VAV2, VIM, VIPAS39, VPS16, VPS18, VPS25, VPS26A, VPS28, VPS29, VPS33A, VPS33B, VPS35, VPS36, VPS37B, VPS4A, VPS4B, VPS51, VRK1, VTA1, VTI1A, WAPL, WASF2, WASHC2A,
WASL, WDR18, WDR33, WDR5, WIZ, XPO4, XPO6, XPO7, XPOT, XRCC6, XRN2, YBX3, YTHDC2, YY1, ZFPL1, ZFYVE1, ZNF326, ZNF638, ZSCAN2, ZW10, ZWILCH, ZWINT
